Organism: Mus musculus (genes given as human orthologs)
Source: Harmonizome dataset MPO Gene-Phenotype Associations
Set type: phenotype
Association: gene-phenotype associations from phenotyping studies of knockout mice
Measurement: association by various assays depending on phenotype

Genes (16):
ACOX1, AHR, AURKA, BRCA1, CAT, CCNG1, CDC20, DNA2, FAH, FANCM, NF1, SAV1, SOCS1, SRPX, TNK1, USP44

Gene set: increased hepatoma incidence
greater than the expected number of malignant tumors composed of neoplastic liver cells in a specific population in a given time period (Mammalian Phenotype Ontology, MP_0010264)
Link: http://www.informatics.jax.org/searches/Phat.cgi?id=MP:0010264
